Organism: Mus musculus
Source: miEAA, MNDR precursor

microRNAs (2):
- mmu-mir-29b-2
- mmu-mir-339

microRNA set: Stroke lacunar
